Organism: Homo sapiens
Source: Probes & Drugs

Targets (4):
- ALDH1A1 (aldehyde dehydrogenase 1 family member A1): biochemical pActivity 5.05
- GAA (alpha glucosidase): biochemical pActivity 4.92
- MAPT (microtubule associated protein tau): biochemical pActivity 5.03
- POLB (DNA polymerase beta): biochemical pActivity 4.05

Compound: PD228533
